abnormal 5.8S rRNA 3'-end processing
Schizosaccharomyces pombe, PomBase single-locus phenotype annotations

A cellular process phenotype observed in the vegetative growth phase of the life cycle in which formation of the mature 3' end of the 5.8S ribosomal RNA molecule is abnormal.

Identifier: FYPO:0006298
Synonyms: abnormal 5.8S rRNA 3'-end processing during vegetative growth; abnormal exonucleolytic trimming to generate mature 3'-end of 5.8S rRNA from tricistronic rRNA transcript (SSU-rRNA, 5.8S rRNA, LSU-rRNA)
Parent terms: is a abnormal RNA 3'-end processing {xref="PomBase:vw"}

Genes whose perturbation gives this phenotype (1):
- eri1 (double-strand siRNA ribonuclease Eri1): eri1delta (deletion, transcript expression level) PMID:18438419
